Transcription factor: EGR3 (early growth response 3) (part 8 of 8)
Species: Homo sapiens
Database: UniBind robust binding sites
Method: ChIP-seq peaks with a well-placed motif match, within 1000 bases of a transcription start site; from most of the collection's experiments

Genes with a site, most supported first, continued:
NPTX2, ENSG00000288889, TMEM130, TRRAP, AC004893.3, RNF14P3, ENSG00000284840, SMURF1, ARPC1A, ENSG00000284292, LOC105375421, ARPC1B, PDAP1, BUD31, PTCD1, CPSF4, ZNF789, ZNF394, ZKSCAN5, ZBED8L, ZNF655, ENSG00000272647, TMEM225B, ZSCAN25, CYP3A5,
TRIM4, GJC3, AC004522.3, AZGP1, ZKSCAN1, ZSCAN21, ZNF3, COPS6, MCM7, TAF6, CNPY4, MBLAC1, AC073842.2, LAMTOR4, ENSG00000288976, TRAPPC14, STAG3, GPC2, ENSG00000292277, PVRIG, CASTOR3P, PILRB, ENSG00000235333, ENSG00000272752, PILRA,
AC005071.1, ENSG00000289690, ENSG00000289691, ZCWPW1, MEPCE, PPP1R35, PPP1R35-AS1, TSC22D4, NYAP1, AC092849.3, AGFG2, LRCH4, FBXO24, PCOLCE-AS1, MOSPD3, TFR2, ACTL6B, GNB2, GIGYF1, POP7, EPHB4, SLC12A9, SLC12A9-AS1, TRIP6, MIR6875,
SRRT, ACHE, MUC12-AS1, TRIM56, SERPINE1, AP1S1, NAT16, MOGAT3, PLOD3, ZNHIT1, CLDN15, FIS1, AZGP1P2, ENSG00000288749, ENSG00000232445, IFT22, COL26A1, MYL10, CUX1, AC005096.1, ENSG00000278586, SH2B2, MIR4285, PRKRIP1, ENSG00000290830,
AC073517.1, ALKBH4, LRWD1, MIR5090, POLR2J, POLR2J3-UPK3BL2, POLR2J3, ENSG00000270249, RASA4, FAM185A, AC105052.5, FBXL13, ARMC10, NAPEPLD, ENSG00000279482, DPY19L2P2, PMPCB, DNAJC2, PSMC2, SLC26A5, RELN, ORC5, LHFPL3, ENSG00000225329, ENSG00000228393,
ENSG00000271482, SRPK2, PUS7, RINT1, EFCAB10, ATXN7L1, SYPL1, NAMPT, NAMPT-AS1, CCDC71L, PRKAR2B, HBP1, DUS4L, COG5, DUS4L-BCAP29, BCAP29, AC004839.2, ENSG00000233705, CBLL1, CBLL1-AS1, DLD, LAMB1, NRCAM, PNPLA8, DNAJB9,
THAP5, AC073326.2, LRRN3, IMMP2L, ENSG00000287011, DOCK4, ZNF277, IFRD1, ENSG00000180019, LOC128031837, ENSG00000288640, TMEM168, SAMTOR, GPR85, SMIM30, ENSG00000289630, PPP1R3A, FOXP2, AC073626.1, MDFIC, LINC01392, LINC03189, TES, ENSG00000279086, CAV2,
CAV2-DT, CAV1, MET, CAPZA2, ENSG00000235945, ENSG00000004866, ST7-OT4, ST7-AS1, ENSG00000273596, ENSG00000277583, ENSG00000288635, WNT2, LSM8, ANKRD7, KCND2, ING3, RNA5SP241, FAM3C, PTPRZ1, AASS, ENSG00000234418, FEZF1, FEZF1-AS1, RNF148, CADPS2,
IQUB, NDUFA5, ENSG00000289345, WASL, WASL-DT, TMEM229A, AC006148.1, GPR37, POT1, ENSG00000224897, GRM8, ZNF800, GCC1, ARF5, SND1, ENSG00000240790, LRRC4, ENSG00000292309, RBM28, RNU7-27P, PRRT4, IMPDH1, HILPDA, HILPDA-AS1, ENSG00000273184,
METTL2B, ENSG00000273270, RNA5SP242, RNA5SP243, CALU, CCDC136, ATP6V1F, FLNC-AS1, KCP, IRF5, TNPO3, TPI1P2, ENSG00000242162, TSPAN33, SMO, AHCYL2, SMKR1, NRF1, AC078846.1, ENSG00000288881, MIR96, MIR183, LOC105375501, ENSG00000290319, UBE2H,
ENSG00000244036, KLHDC10, LINC03008, TMEM209, SSMEM1, CPA1, CEP41, ENSG00000274500, MEST, COPG2, AC234644.2, KLF14, MIR29A, LINC-PINT, MKLN1, MKLN1-AS, PODXL, RPS14P10, LOC101928782, ENSG00000223436, PLXNA4, CHCHD3, EXOC4, LRGUK, SLC35B4,
ENSG00000273297, AKR1B1, BPGM, CALD1, AGBL3, CYREN, AC083862.2, AC083862.3, AC009542.1, WDR91, STRA8, ENSG00000290805, CNOT4, NUP205, ENSG00000271414, STMP1, AC091736.1, FAM180A, MTPN, DGKI, ENSG00000289438, CREB3L2, TRIM24, SVOPL, ATP6V0A4,
TMEM213, KIAA1549, ZC3HAV1, IFT56, UBN2, LUC7L2, FMC1, FMC1-LUC7L2, AC083880.1, KLRG2, CLEC2L, TBXAS1, HIPK2, PARP12, KDM7A, KDM7A-DT, SLC37A3, RAB19, ENSG00000103200, MKRN1, DENND2A, ENSG00000285904, ADCK2, NDUFB2, NDUFB2-AS1,
BRAF, MRPS33, TMEM178B, AGK, AGK-DT, DENND11, SSBP1, WEE2-AS1, TRBV7-1, TRBV7-5, TRBV7-6, TRBV6-8, EPHB6, TRPV5, GSTK1, CASP2, ENSG00000231840, CLCN1, FAM131B, ZYX, MIR6892, EPHA1-AS1, ENSG00000176510, LOC154761, TCAF1,
TPK1, CNTNAP2, ENSG00000213210, ENSG00000213209, CUL1, AC005229.4, EZH2, ENSG00000286171, AC073140.2, RNY4, RNY3, PDIA4, ZNF786, ZNF398, ZNF425, RN7SL521P, ZNF282, ZNF212, ZNF783, LOC155060, LOC101928733, ZNF777, ZNF746, ZNF767P, KRABD3,
ZNF467, SSPOP, ZNF862, ATP6V0E2, ATP6V0E2-AS1, ENSG00000276538, ACTR3C, LRRC61, ENSG00000188707, REPIN1, ZNF775, ZNF775-AS1, LOC728743, GIMAP8, EIF2AP3, ENSG00000241134, ENSG00000289052, KCNH2, ATG9B, ABCB8, TMUB1, GBX1, ABCF2, ABCF2-H2BK1, CHPF2,
SMARCD3, NUB1, WDR86, WDR86-AS1, MIR3907, CRYGN, RHEB, PRKAG2, ENSG00000239911, GALNT11, KMT2C, LINC01003, ENSG00000225416, XRCC2, ACTR3B, ENSG00000289146, ENSG00000214106, PAXIP1, PAXIP1-DT, HTR5A, ENSG00000201066, ENSG00000217825, AC099552.5, ENSG00000289248, INSIG1,
INSIG1-DT, AC008060.4, LOC105375594, EN2, CNPY1, AC008060.2, AC009403.3, RBM33, RBM33-DT, AC009403.2, SHH, LOC389602, RNF32, RNF32-DT, RNF32-AS1, LMBR1, NOM1, MNX1, ENSG00000243479, UBE3C, DNAJB6, AC006372.2, ENSG00000233038, ENSG00000289418, PTPRN2,
NCAPG2, ESYT2, DYNC2I1, AC004863.1, AC007269.1, VIPR2, ZNF596, ENSG00000223508, AC004908.2, ENSG00000288985, FBXO25, ENSG00000279852, TDRP, ERICH1, DLGAP2, LOC401442, AF067845.5, CLN8, CLN8-AS1, KBTBD11-OT1, MIR596, LOC105377779, ARHGEF10, AC019257.9, KBTBD11,
ENSG00000289473, MYOM2, ENSG00000289036, MCPH1, MCPH1-DT, AGPAT5, ENSG00000249898, MIR4659A, MIR4659B, GS1-24F4.2, XKR5, ENSG00000284728, FAM66B, DEFB104A, FAM86B3P, AC087269.3, CLDN23, MFHAS1, LOC124900259, ENSG00000233609, ERI1, PPP1R3B, ENSG00000248538, TNKS, MIR124-1HG,
MSRA, ENSG00000260093, AC034111.2, PRSS51, RP1L1, SOX7, ENSG00000253695, PINX1, LOC101929269, MTMR9, AF131216.4, TDH-AS1, FAM167A, ENSG00000269954, GATA4, NEIL2, FDFT1, AC069185.1, CTSB, ENSG00000255144, AC107918.6, DEFB136, ENSG00000284610, FAM86B1, AC145124.1,
FAM86B2-DT, FAM86B2, ENSG00000284724, LONRF1, TRMT9B, DLC1, C8orf48, TUSC3, FGF20, MICU3, ENSG00000289225, ZDHHC2, VPS37A, CNOT7, MTMR7, SLC7A2, PDGFRL, MTUS1, MTUS1-DT, PCM1, ASAH1, ENSG00000245281, NAT1, PSD3-AS1, LOC124900256,
PSD3, SH2D4A, CSGALNACT1, INTS10, LPL, ATP6V1B2, RNA5SP257, LZTS1, AC023403.1, GFRA2, XPO7, NPM2, FGF17, DMTN, FHIP2B, NUDT18, HR, REEP4, LGI3, BMP1, AC105206.1, POLR3D, MIR320A, PIWIL2, ENSG00000254064,
SLC39A14, PPP3CC, SORBS3, PDLIM2, ENSG00000248235, C8orf58, CCAR2, BIN3, LOC105379321, ENSG00000253125, PEBP4-AS1, PEBP4, RHOBTB2, RHOBTB2-AS1, TNFRSF10B, TNFRSF10B-AS1, CHILL1, TNFRSF10D, CHMP7, R3HCC1, LOXL2-AS1, LOXL2, ENTPD4, ENSG00000289461, SLC25A37,
NKX3-1, ENSG00000254002, NEFM, AF106564.1, AC107373.2, AC107373.3, DOCK5, ENSG00000287185, LOC124901864, KCTD9, CDCA2, EBF2, PPP2R2A, BNIP3L, SDAD1P1, DPYSL2, ADRA1A, TRIM35, PTK2B, CHRNA2, EPHX2, CLU, MIR6843, SCARA3, CCDC25,
ESCO2, RNU6-1276P, PBK, LOC100130612, SCARA5, ELP3, PNOC, AC021678.2, ZNF395, FZD3, EXTL3, EXTL3-AS1, INTS9, HMBOX1, KIF13B, DUSP4, ENSG00000285601, LOC107986935, ENSG00000280147, SARAF, AC044849.1, LEPROTL1, ENSG00000289334, DCTN6, DCTN6-DT,
RBPMS, RBPMS-AS1, GTF2E2, GSR, UBXN8, PPP2CB, TEX15, WRN, PURG, ENSG00000229211, NRG1, LOC128092250, ENSG00000247134, MAK16, TTI2, SNORD13, RNF122, DUSP26, AF279873.3, UNC5D, AC124067.1, LINC01605, ENSG00000254111, AC124067.4, AC137579.2,
ENSG00000253181, ERLIN2, LOC102723701, PLPBP, ADGRA2, BRF2, RAB11FIP1, EIF4EBP1, ASH2L, BAG4, LSM1, DDHD2, AC084024.4, PLPP5, NSD3, AC087623.2, LETM2, FGFR1, LINC03042, AC069120.1, ENSG00000289104, TACC1, AC067817.1, PLEKHA2, HTRA4,
ADAM9, TM2D2, AC007991.3, ZMAT4, AC048387.1, RNU6-895P, SFRP1, GOLGA7, GINS4, GPAT4, ENSG00000253133, ANK1, ENSG00000289514, RN7SL149P, KAT6A, ENSG00000253135, ENSG00000271938, ENSG00000289603, AP3M2, AC103724.3, PLAT, IKBKB, IKBKB-DT, POLB, VDAC3,
ENSG00000254131, SLC20A2, SMIM19, THAP1, ENSG00000286837, RNF170, HOOK3, FNTA, POMK, HGSNAT, ASNSP1, RNU6-819P, ENSG00000254348, SPIDR, CEBPD, MCM4, PRKDC, UBE2V2, RNA5SP531, ENSG00000289275, ENSG00000233858, ENSG00000286878, PCMTD1, ENSG00000228801, ENSG00000254314,
RB1CC1, ENSG00000288818, OPRK1, AC022034.4, ATP6V1H, RGS20, TCEA1, LYPLA1, MRPL15, LOC105375840, XKR4, TGS1, TMEM68, LYN, RPS20, SNORD54, ENSG00000253603, CHCHD7, PLAG1, SDR16C5, BPNT2, FAM110B, UBXN2B, SDCBP, NSMAF,
TOX-DT, TOX, CA8, RAB2A, ENSG00000251396, AC068389.1, CHD7, AC022182.2, CLVS1, ASPH, MIR4470, NKAIN3, GGH, TTPA, YTHDF3, ENSG00000270673, BHLHE22, BHLHE22-AS1, CYP7B1, AC104232.3, ARMC1, MTFR1, PDE7A, ENSG00000272192, AC084082.1,
RRS1, RRS1-DT, ADHFE1, ENSG00000285791, AC009879.4, VXN, MYBL1, VCPIP1, C8orf44-SGK3, SGK3, ENSG00000245910, TCF24, PPP1R42, CSPP1, COPS5, ARFGEF1, ARFGEF1-DT, PREX2, LOC105375888, C8orf34, C8orf34-AS1, SULF1, SLCO5A1, SLCO5A1-AS1, TRAM1,
LACTB2-AS1, LACTB2, XKR9, ENSG00000285579, EYA1, MSC, MSC-AS1, TRPA1, ENSG00000250979, KCNB2, TERF1, RNU6-285P, RDH10, RPL7, RDH10-AS1, STAU2-AS1, STAU2, UBE2W, ENSG00000258677, ENSG00000286113, ELOC, TMEM70, AC087627.1, JPH1, GDAP1,
AC103952.1, CRISPLD1, CASC9, HNF4G, ZFHX4-AS1, PEX2, ENSG00000288756, PKIA, ZC2HC1A, ENSG00000286675, ENSG00000253919, IL7, ENSG00000285744, STMN2, HEY1, LINC01607, MRPS28, TPD52, MIR5708, ZBTB10, AC009812.1, ZNF704, AC012533.1, PAG1, FABP5,
ENSG00000254027, ENSG00000290914, IMPA1, ZFAND1, CHMP4C, SNX16, LINC02235, RALYL, LRRCC1, E2F5, AC011773.1, ENSG00000260493, RBIS, CA13, ENSG00000258256, CA2, ENSG00000253549, WWP1, WWP1-AS1, RMDN1, CPNE3, MMP16, ENSG00000253553, RIPK2, PARAIL,
OSGIN2, NBN, DECR1, CALB1, TMEM64, LOC124906712, NECAB1, C8orf88, PIP4P2, OTUD6B, OTUD6B-AS1, RUNX1T1, TRIQK, CIBAR1-DT, CIBAR1, AC010834.1, RBM12B, RBM12B-DT, RBM12B-AS1, PDP1, MIR378D2HG, MIR378D2, GEM, RAD54B, VIRMA,
VIRMA-DT, ESRP1, DPY19L4, INTS8, CCNE2, TP53INP1, NDUFAF6, PLEKHF2, CFAP418, CFAP418-AS1, GDF6, UQCRB, UQCRB-AS1, MTERF3, PTDSS1, SDC2, CPQ, MTDH, AP002982.2, LAPTM4B, MATN2, RPL30, ENSG00000288752, ERICH5, POP1,
RIDA, NIPAL2, KCNS2, STK3, OSR2, AC016877.3, VPS13B, VPS13B-DT, COX6C, AC105328.1, SPAG1, RNF19A, AP000424.2, ANKRD46, PABPC1, YWHAZ, ENSG00000253395, ZNF706, AP001330.5, AP001330.1, NACA4P, NCALD, MIR5680, RRM2B, ENSG00000246263,
UBR5, ENSG00000253633, KLF10, LOC101927245, ENSG00000250684, ENSG00000253669, AZIN1, ENSG00000253320, ENSG00000289653, ATP6V1C1, AP003550.1, ENSG00000250929, BAALC, ENSG00000236939, MIR3151, FZD6, LOC105369147, CTHRC1, SLC25A32, DCAF13, ENSG00000288945, RIMS2, ENSG00000253477, DCSTAMP, LRP12,
ZFPM2, OXR1, ENSG00000253582, AP000428.2, AP000428.1, RSPO2, ENSG00000289094, EIF3E, EMC2, TMEM74, EBAG9, EBAG9UORF, SYBU, ENSG00000248050, KCNV1, AC027451.1, TRPS1, EIF3H, UTP23, RAD21, RAD21-AS1, MIR3610, AARD, MED30, EXT1,
SAMD12, ENSG00000281641, MAL2, CCN3, ENPP2, TAF2, AP005717.2, DSCC1, DEPTOR, ENSG00000245330, COL14A1, SNTB1, ENSG00000272502, HAS2-AS1, HAS2, LOC124902013, DERL1, TBC1D31, AC068228.3, SACK1A, ENSG00000253258, C8orf76, ZHX1, ATAD2, NTAQ1,
FBXO32, KLHL38, FAM91A1, ENSG00000250727, TMEM65, RNF139, RNF139-DT, MTSS1, LINC00964, LOC105375743, ZNF572, SQLE, SQLE-DT, TRIB1, LRATD2, ENSG00000253438, AC018714.2, CASC11, MYC, PVT1, ENSG00000278324, RNVU1-32, CYRIB, ENSG00000253720, LOC124902026,
ASAP1, EFR3A, KCNQ3, AF228727.1, PHF20L1, SLA, CCN4, NDRG1, ST3GAL1, ENSG00000261220, ENSG00000289050, ZFAT, MIR30B, AC083843.2, ENSG00000289405, LOC101927845, KHDRBS3, AC040914.1, COL22A1, KCNK9, LOC105375781, PEG13, TRAPPC9, CHRAC1, AGO2,
ENSG00000280303, PTK2, DENND3, DENND3-AS1, SLC45A4, ENSG00000280035, AC011676.1, ENSG00000254197, AC011676.4, GPR20, ENSG00000289263, PTP4A3, ASTILCS, LOC124900270, MROH5, LOC124902031, AC104417.2, LINC00051, TSNARE1, AC134682.1, LOC101928087, ENSG00000289411, JRK, LY6K, THEM6,
LNCOC1, AC108002.1, ENSG00000253196, LYNX1, LYNX1-SLURP2, LY6D, LY6E, ENSG00000247317, LY6S-AS1, LY6S, LY6L, LY6H, GLI4, ZNF696, ENSG00000272172, TOP1MT, RHPN1, RHPN1-AS1, MAFA-AS1, MAFA, ZC3H3, AC067930.8, GSDMD, MROH6, ENSG00000255050,
AC067930.1, EEF1D, TIGD5, PYCR3, GFUS, ENSG00000254812, ZNF623, ENSG00000181135, ENSG00000181097, MAPK15, SACK1H, IQANK1, MIR4664, ENSG00000254973, SCRIB, PUF60, ENSG00000287222, NRBP2, EPPK1, PLEC, PARP10, GRINA, EXOSC4, AC109322.1, MIR6847,
ENSG00000290230, GPAA1, CYC1, SHARPIN, MAF1, HGH1, MROH1, MIR7112, HSF1, BOP1, AC233992.1, FBXL6, SLC52A2, ADCK5, CPSF1, AC233992.3, VPS28, TONSL, ZFTRAF1, AC084125.1, PPP1R16A, GPT, SLC33A2, RECQL4, LRRC14,
C8orf82, ARHGAP39, ENSG00000255085, ENSG00000290885, ZNF251, ZNF34, RPL8, ZNF517, ZNF7, COMMD5, ZNF250, ZNF16, ZNF252P-AS1, ZNF252P, C8orf33, ENSG00000231808, DOCK8, DOCK8-AS1, KANK1, LOC124902108, DMRT1, DMRT3, SMARCA2, VLDLR, PUM3,
ENSG00000289552, LINC01231, RFX3, ENSG00000232104, ENSG00000288963, GLIS3, ENSG00000228322, SLC1A1, PLPP6, SPATA6L, CDC37L1, CDC37L1-DT, AK3, AL353151.2, RCL1, JAK2, IGHEP2, PLGRKT, CD274, RIC1, INCR1, ERMP1, BRD10, MIR4665, RANBP6,
UHRF2, GLDC, MAHAC, LINC02851, KDM4C, DMAC1, PTPRD-AS1, AL596451.1, PTPRD, PTPRD-DT, AL161449.2, MPDZ, AL162386.2, ENSG00000288876, NFIB, ZDHHC21, FREM1, TTC39B, PSIP1, CCDC171, BNC2, BNC2-AS1, CNTLN, SH3GL2, ADAMTSL1,
SAXO1, RRAGA, HAUS6, PLIN2, DENND4C, RPS6, ACER2, AL391834.3, ENSG00000231909, SLC24A2, AL158077.2, AL591222.1, MLLT3, FOCAD, FOCAD-AS1, HACD4, KLHL9, MIR31HG, MTAP, ENSG00000264545, CDKN2A, CDKN2B-AS1, CDKN2B, DMRTA1, ELAVL2,
AL161628.1, TUSC1, CAAP1, IFT74, PLAA, IFT74-AS1, AL451123.2, MOB3B, ENSG00000285103, C9orf72, LINGO2, AL162388.2, ACO1, RIGI, TOPORS, TZMP1, ENSG00000288684, NDUFB6, ENSG00000225693, DNAJA1, APTX, SMU1, B4GALT1, B4GALT1-AS1, CHMP5,
BAG1, NFX1, LOC105376020, AQP3, NOL6, SUGT1P1, ANKRD18B, ENSG00000231991, TRBV21OR9-2, PTENP1, PTENP1-AS, AL356489.4, UBE2R2-AS1, UBAP2, RN7SKP114, ENSG00000288949, DCAF12, UBAP1, ENSG00000279336, NUDT2, KIF24, MYORG, DNAI1, FAM219A, ENHO,
CNTFR, RPP25L, ARID3C, SIGMAR1, GALT, ENSG00000258728, IL11RA, CCL27, LOC730098, AL162231.2, ENSG00000261215, PHF24, DNAJB5-DT, VCP, FANCG, PIGO, PIGO-AS1, STOML2, ATOSB, UNC13B, RUSC2, CIMIP2B, TESK1, ENSG00000288586, LOC101926948,
CCDC107, RMRP, ARHGEF39, CA9, TPM2, CREB3, TLN1, MIR6853, GBA2, RGP1, AL133410.2, NPR2, TMEM8B, HINT2, FAM221B, ENSG00000285645, HRCT1, RECK, GLIPR2, CLTA, GNE, RNF38, MELK, AL450267.1, AL512604.3,
EBLN3P, ZCCHC7, LOC105376034, GRHPR, ZBTB5, ENSG00000187988, POLR1E, AL513165.1, FBXO10, TOMM5, ENSG00000256966, FRMPD1, TRMT10B, DCAF10, SLC25A51, SHB, ENSG00000255872, ALDH1B1, ENSG00000180071, ENSG00000204860, ENSG00000229273, GLIDR, FRG1HP, PGM5P2, LINC03025,
LOC105376060, LOC107984035, CNTNAP3B, RNA5SP283, LINC01410, AL512625.3, ENSG00000184523, AL512625.2, ENSG00000232815, FRG1JP, PGM5, TMEM252, TMEM252-DT, PIP5K1B, PABIR1, FXN, ENSG00000285130, TJP2, ENTREP1, APBA1, AL162412.1, PTAR1, MAMDC2, MAMDC2-AS1, SMC5,
ENSG00000268364, ENSG00000289159, TRPM3, ENSG00000289163, CEMIP2, ABHD17B, C9orf85, LINC01504, ZFAND5, ENSG00000288865, TMC1, RORB, TRPM6, C9orf40, ENSG00000203321, CARNMT1, NMRK1, OSTF1, RNU6-1228P, ENSG00000234644, PCSK5, RFK, GCNT1, PCA3, PRUNE2,
VPS13A, VPS13A-AS1, GNA14-AS1, GNAQ, CEP78, ENSG00000289440, PSAT1, TLE4, TLE1, RASEF, AL499602.1, FRMD3-AS1, FRMD3, IDNK, UBQLN1, UBQLN1-AS1, GKAP1, LOC124900638, KIF27, QNG1, HNRNPK, RMI1, NTRK2, AGTPBP1, AL353743.2,
KIF27P2, NAA35, GOLM1, AL161447.2, C9orf153, ISCA1, TUT7, ENSG00000288575, GAS1, LINC02893, DAPK1, CTSL, SPATA31E1, ENSG00000238110, CDK20, ENSG00000287750, SPIN1, LOC124902204, NXNL2, LINC02843, S1PR3, CKS2, SECISBP2, ENSG00000231799, SEMA4D,
GADD45G, ENSG00000285907, BX470209.1, LOC101927847, LINC01508, DIRAS2, SYK, AL355607.1, LINC02957, ENSG00000289123, AUH, NFIL3, ROR2, SPTLC1, BEND3P2, IARS1, CENPP, NOL8, IPPK, BICD2, ANKRD19P, LOC101929748, ENSG00000288271, ZNF484, FGD3,
SUSD3, CARD19, LOC101927993, NINJ1, WNK2, FAM120A, FAM120AOS, ENSG00000289031, PHF2, BARX1, BARX1-DT, PTPDC1, MIRLET7A1HG, MIRLET7D, ZNF169, LINC02603, ENSG00000282886, SLC71A2, AOPEP, AL157936.1, ENSG00000158169, AL161729.2, PTCH1, AL161729.1, AL354861.3,
ERCC6L2-AS1, ERCC6L2, ENSG00000225194, RNU6-1160P, SLC35D2, ZNF367, AL133477.2, HABP4, CDC14B, PRXL2C, ZNF510, ZNF782, SLC71A3P, CTSV, ENSG00000235494, AL590705.1, ENSG00000254483, SUGT1P4-STRA6LP, TDRD7, AL512590.3, TMOD1, TSTD2, NCBP1, XPA, AL445531.1,
PTCSC2, FOXE1, TRIM14, CORO2A, TBC1D2, GABBR2, ANKS6, GALNT12, LOC124902229, COL15A1, ENSG00000270412, TGFBR1, SEC61B, ALG2, ENSG00000277828, AL359710.1, NR4A3, ENSG00000255145, STX17, ERP44, INVS, TEX10, MSANTD3, TMEFF1, PLPPR1,
ENSG00000234502, ZNF189, MRPL50, ALDOB, ENSG00000270982, PGAP4, SMC2, NIPSNAP3A, NIPSNAP3B, AL359182.1, CT70, SLC44A1, FSD1L, FKTN, FKTN-AS1, ENSG00000279609, TMEM38B, AL512649.2, ENSG00000234323, ZNF462, RAD23B, KLF4, ENSG00000289987, ELP1, ABITRAM,
CTNNAL1, TMEM245, EPB41L4B, PTPN3, PALM2AKAP2, C9orf152, TXN, SVEP1, LPAR1, MIR7702, ECPAS, ZNF483, PTGR1, LRRC37A5P, DNAJC25, DNAJC25-GNG10, GNG10, UGCG, ENSG00000259953, SUSD1, ENSG00000225513, PTBP3, HSDL2, KIAA1958, ENSG00000230185,
INIP, SNX30, SNX30-DT, SLC46A2, ZNF883, ENSG00000291094, ZFP37, ENSG00000285115, SLC31A2, FKBP15, SLC31A1, PRPF4, CDC26, RNF183, WDR31, BSPRY, HDHD3, ALAD, POLE3, C9orf43, RGS3, AL162727.1, ENSG00000227482, ZNF618, ORM1,
AKNA, AL138895.1, WHRN, ATP6V1G1, TMEM268, TEX48, DELEC1, TNFSF8, TNC, AL137024.1, TRIM32, ASTN2, CDK5RAP2, MEGF9, FBXW2, B3GALT9, CUTALP, PHF19, TRAF1, C5, CNTRL, RAB14, LOC645482, GSN, AL513122.2,
STOM, LOC102723324, GGTA1, DAB2IP, TTLL11, NDUFA8, MORN5, LHX6, RBM18, MRRF, PTGS1, AL162424.1, OR1N2, ENSG00000226783, PDCL, RC3H2, ZBTB26, RABGAP1, ENSG00000286718, GPR21, STRBP, CRB2, DENND1A, LHX2-AS1, LHX2,
NEK6, PSMB7, ADGRD2, NR5A1, MIR181A2HG, ENSG00000236643, NR6A1, OLFML2A, RPL35, ARPC5L, ENSG00000289285, GOLGA1, SCAI, PPP6C, RABEPK, HSPA5, HSPA5-DT, GAPVD1, MAPKAP1, PBX3, ENSG00000229582, LOC101929116, MVB12B, ENSG00000253079, AL356309.2,
AL161731.1, ZBTB43, ZBTB34, RALGPS1, ANGPTL2, GARNL3, SLC2A8, LRSAM1, RPL12, NIBAN2, STXBP1, AL162426.1, MIR3911, TTC16, PTRH1, TOR2A, SH2D3C, CDK9, MIR3960, MIR2861, FPGS, LOC102723566, ENG, AK1, ST6GALNAC6,
ST6GALNAC6-1, ST6GALNAC4, PIP5KL1, DPM2, EEIG1, SLC25A25, NAIF1, PTGES2, PTGES2-DT, LCN2, BBLN, CIZ1, DNM1, MIR199B, MIR3154, GOLGA2, SWI5, TRUB2, COQ4, SLC27A4, TMSB4XP4, URM1, MIR219A2HG, CERCAM, ODF2,
ODF2-AS1, GLE1, SPTAN1, LOC101929270, DYNC2I2, SET, ENSG00000234705, PKN3, ZDHHC12, ENSG00000223478, ZER1, TBC1D13, ENDOG, SPOUT1, LRRC8A, PHYHD1, NUP188, DOLK, SH3GLB2, DOLPP1, AL592211.2, PTPA, ENSG00000204055, ENSG00000224307, AL353803.5,
LINC01503, ENSG00000226355, AL353803.4, LOC124900275, LOC105376292, NTMT1, C9orf50, ASB6, PRRX2, PTGES, TOR1B, TOR1A, C9orf78, USP20, ENSG00000224988, ENSG00000288956, FNBP1, GPR107, ENSG00000289226, GPRACR, NCS1, HMCN2, RN7SL665P, ASS1, ENSG00000289933,
FUBP3, PRDM12, ABL1, LOC128092248, FIBCD1, LAMC3, AIF1L, NUP214, FAM78A, AL157938.4, ENSG00000289000, PRRC2B, SNORD62A, POMT1, ENSG00000230289, PRRT1B, RAPGEF1, NTNG2, SETX, BARHL1, GTF3C4, DDX31, AK8, SPACA9, TSC1,
GFI1B, GTF3C5, LOC105376306, CEL, RALGDS, LCN1P1, SURF6, MED22, SURF1, SURF2, SURF4, STKLD1, ADAMTS13, CACFD1, SLC2A6, ADAMTSL2, FAM163B, SARDH, VAV2, BRD3OS, WDR5, ENSG00000273249, RNU6ATAC, LINC02247, RXRA,
MIR4669, COL5A1, LOC124902301, LOC105376314, OLFM1, AL390778.2, PIERCE1, LOC101928525, PAEP, PAEPP1, ENSG00000290889, LOC102723971, LCN9, SOHLH1, KCNT1, CAMSAP1, UBAC1, NACC2, LINC02846, TMEM250, QSOX2, CR392000.2, GPSM1, DKFZP434A062, DNLZ,
SNAPC4, PMPCA, ENTR1, INPP5E, SEC16A, C9orf163, MIR4673, LINC01451, EGFL7, AGPAT2, DIPK1B, SNHG7, TMEM141, ENSG00000272896, ENSG00000272679, ENSG00000273066, RABL6, MIR4292, AJM1, EDF1, TRAF2, MIR4479, AL807752.5, FBXW5, C8G,
LCN12, PTGDS, ENSG00000284341, CLIC3, FUT7, ENSG00000279073, ENTPD2, SAPCD2, UAP1L1, MAN1B1, MAN1B1-DT, GRIN1, MIR3621, TMEM210, ENSG00000261793, SSNA1, ANAPC2, TPRN, TMEM203, NDOR1, RNF229, RNF208, TUBB4B, NELFB, TOR4A,
BX255925.4, BX255925.1, EXD3, NOXA1, ENTPD8, MIR7114, NSMF, PNPLA7, MRPL41, DPH7, ZMYND19, ARRDC1, ENSG00000283411, EHMT1, ARRDC1-AS1, CACNA1B, CACNA1B-AS2, ENSG00000290588, ENSG00000278130, ENSG00000237419, PLCXD1, GTPBP6, PPP2R3B, AL732314.6, MIR3690,
SLC25A6, ENSG00000236017, ENSG00000169093, ENSG00000169084, ZBED1, CD99P1, MIR6089, LINC03112, CD99, STS, PUDP, MIR4767, TBL1X, SHROOM2, MID1, HCCS, HCCS-DT, ARHGAP6, MSL3, ENSG00000282840, FRMPD4, ENSG00000273800, PRPS2, TMSB4X, LOC105373133,
AC079171.1, LINC02154, EGFL6, TCEANC, RAB9A, OFD1, TRAPPC2, GPM6B, AC003035.2, GEMIN8, MOSPD2, FANCB, PIGA, PIR, CLTRN, ENSG00000285602, CA5BP1, CA5B, ZRSR2, AP1S2, CTPS2, SYAP1, TXLNG, RBBP7, REPS2,
NHS, SCML1, ENSG00000227873, RAI2, SCML2, CDKL5, PPEF1, ENSG00000237836, PHKA2, ENSG00000286724, ADGRG2, PDHA1, MAP3K15, SH3KBP1, BCLAF3, MAP7D2, EIF1AX, RPS6KA3, CNKSR2, LOC124905258, MBTPS2, SMS, PTCHD1, PRDX4, ACOT9,
SAT1, SAT1-DT, LOC127933115, CXorf58, APOO, KLHL15, EIF2S3, ZFX, ZFX-AS1, PDK3, POLA1, NR0B1, GK, TAB3, DMD, ENSG00000233928, AL591378.1, TMEM47, ENSG00000249467, ENSG00000235510, PRRG1, ENSG00000250349, LANCL3, XK, DYNLT3,
AL121578.3, H2AL3, SRPX, LOC124905176, RPGR, ENSG00000232370, TSPAN7, ENSG00000238123, MIR1587, AL592164.2, BCOR, ENSG00000235685, ATP6AP2, MPC1L, AC092473.2, CXorf38, MED14, ENSG00000234636, USP9X, ENSG00000223714, DDX3X, ENSG00000225238, GPR34, RNU6-202P, CASK,
MAOA, MAOB, FUNDC1, KDM6A, ENSG00000231566, KRABD4, ZNF674-AS1, ZNF674, CHST7, SLC9A7, RP2, JADE3, RGN, NDUFB11, RBM10, UBA1, INE1, CDK16, USP11, ZNF41, ENSG00000196741, ENSG00000235636, ARAF, ENSG00000289890, TIMP1,
SYN1, CFP, ENSG00000283743, ELK1, UXT, UXT-AS1, CXXC1P1, ZNF81, ZNF182, SPACA5, ZNF630, AC244636.3, ENSG00000232813, SLC38A5, FTSJ1, PORCN, PORCN-DT, EBP, ENSG00000286268, TBC1D25, WDR13, WAS, SUV39H1, AC231533.1, HDAC6,
PCSK1N, PQBP1, TIMM17B, SLC35A2, PIM2, OTUD5, KCND1, GRIPAP1, TFE3, CCDC120, PRAF2, WDR45, ENSG00000288053, GPKOW, ENSG00000289245, MAGIX, ENSG00000279422, PRICKLE3, SYP, CCDC22, PPP1R3F, ENSG00000286181, ENSG00000290184, USP27X-DT, USP27X,
DGKK, NUDT10, AL158055.1, AC233976.1, NUDT11, GSPT2, MAGED1, GPR173, TSPYL2, KANTR, AL591212.1, MIR6895, KDM5C, IQSEC2, SMC1A, RIBC1, HSD17B10, HUWE1, ENSG00000226110, PHF8, FAM120C, WNK3, TSR2, FGD1, GNL3L,
MAGED2, TRO, APEX2, VCF2, USP51, ENSG00000288739, RRAGB, ENSG00000227486, KLF8, UBQLN2, NBDY, SPIN3, SPIN2B, AL022157.1, FAAH2, ZXDB, ZXDA, SPIN4, ARHGEF9, LOC128031833, MIR1468, AMER1, AL356317.2, MTMR8, ZC4H2,
ZC3H12B, MSN, EDA2R, AR, OPHN1, YIPF6, ENSG00000289038, STARD8, PJA1, LINC00269, NALF2, EDA, AL158141.1, AWAT2, IGBP1, P2RY4, KIF4A, PDZD11, GDPD2, DLG3, DLG3-AS1, SLC7A3, SNX12, FOXO4, IL2RG,
ENSG00000285171, MED12, ZMYM3, NONO, ITGB1BP2, TAF1, ENSG00000213018, INGX, GCNA, LOC100129291, NHSL2, RTL5, PIN4, ERCC6L, RPS4X, CITED1, HDAC8, ENSG00000285547, PHKA1, NAP1L2, CHIC1, MAP2K4P1, XIST, ENSG00000278039, JPX,
ENSG00000274430, ENSG00000276784, FTX, SLC16A2, RLIM, NEXMIF, UPRT, ENSG00000232332, PBDC1, MAGEE1, ATRX, MAGT1, PGK1, ATP7A, ENSG00000248503, TAF9B, ITM2A, BRWD3, LOC124905202, SH3BGRL, HMGN5, RPS6KA6, APOOL, ZNF711, SATL1,
CHM, NDUFA5P7, DACH2, KLHL4, FAM133A, NAP1L3, HNRNPDLP1, DIAPH2, SYTL4, XKRX, TRMT2B, CENPI, TIMM8A, BTK, RPL36A, RPL36A-HNRNPH2, GLA, HNRNPH2, ARMCX4, ARMCX6, ARMCX3, ENSG00000228275, ARMCX2, LOC100420247, ZMAT1,
TCEAL2, ENSG00000204071, LOC105373299, ARMCX5, ARMCX5-GPRASP2, GPRASP1, GPRASP2, GPRASP3, BEX1, BEX4, TCEAL8, BEX2, TCEAL7, TCEAL9, BEX3, LL0XNC01-250H12.3, TCEAL4, TCEAL3, TCEAL1, MORF4L2, ENSG00000231154, ENSG00000188828, PLP1, ENSG00000288597, RAB9B,
TMSB15B, ENSG00000231728, ZCCHC18, SLC25A53, FAM199X, ESX1, IL1RAPL2, ENSG00000224816, RNF128, TBC1D8B, MORC4, DNAAF6, NUP62CL, FRMPD3, PRPS1, ENSG00000289923, TSC22D3, NCBP2L, MID2, LOC101928335, PSMD10, ATG4A, IRS4, ENSG00000237863, NXT2,
ACSL4, ENSG00000289365, TMEM164, AMMECR1, CHRDL1, PAK3, ALG13, TRPC5, RTL4, AMOT, LRCH2, PLS3-AS1, DANT2, KLHL13, WDR44, DOCK11, IL13RA1, ZCCHC12, LINC01285, LONRF3, KIAA1210, ENSG00000227864, PGRMC1, LINC03098, SLC25A43,
SLC25A5, SLC25A5-AS1, STEEP1, UBE2A, NKRF, ENSG00000289864, SEPTIN6, ENSG00000279601, SOWAHD, RPL39, LOC107985694, UPF3B, ENSG00000282933, NKAP, RHOXF1P1, ZBTB33, PFDN4P3, TMEM255A, ATP1B4, LAMP2, CUL4B, MCTS1, C1GALT1C1, GRIA3, ENSG00000228466,
MEMO1P4, CHCHD2P1, XIAP, STAG2, TEX13D, TENM1, ENSG00000232599, SMARCA1, OCRL, APLN, LOC105373334, XPNPEP2, SASH3, ZDHHC9, UTP14A, ENSG00000235189, BCORL1, ELF4, AIFM1, AL139234.1, RAB33A, ZNF280C, SLC25A14, ENSG00000274775, ENSG00000290740,
ENOX2, IGSF1, FIRRE, STK26, RAP2C, RAP2C-AS1, MBNL3, HS6ST2, GPC4, GPC3, CCDC160, PHF6, HPRT1, LINC00629, ENSG00000235813, PABIR3, PABIR2, MOSPD1, SMIM10, RTL8B, RTL8C, RTL8A, SMIM10L2B, ZNF449, ZNF75D,
SMIM10L2A, CROCCP1, MMGT1, SLC9A6, FHL1, MAP7D3, HTATSF1, ARHGEF6, GPR101, FGF13, FGF13-AS1, ATP11C, HAPSTR2, SOX3, LINC00632, LDOC1, SPANXA2-OT1, MAGEC3, SLITRK4, SLITRK2, FMR1, FMR1-AS1, ENSG00000274086, AFF2, IDS,
ENSG00000176289, AC244197.2, EOLA1-DT, TMEM185A, LOC100420321, EOLA2-DT, MIR2114, MTM1, MTMR1, CD99L2, HMGB3, GPR50-AS1, VMA21, AF274853.1, PRRG3, GABRE, GABRQ, NSDHL, CETN2, ZNF185, LOC124905237, PNMA5, ENSG00000234200, MAGEA1, LOC105373373,
PNMA6F, ENSG00000063587, PNMA6E, TREX2, HAUS7, ENSG00000224963, BGN, ATP2B3, DUSP9, PNCK, ABCD1, BCAP31, ENSG00000232725, SRPK3, IDH3G, SSR4, PDZD4, L1CAM, ARHGAP4, NAA10, RENBP, HCFC1, TMEM187, IRAK1, MIR718,
MECP2, TKTL1, AC245140.1, FLNA, AC245140.3, EMD, RPL10, SNORA70, AC245140.2, DNASE1L1, TAFAZZIN, ATP6AP1, ATP6AP1-DT, FAM50A, MIR6858, PLXNA3, LAGE3, UBL4A, FAM3A, IKBKG, G6PD, GAB3, DKC1, SNORA56, MPP1,
EEF1A1P31, FUNDC2, CMC4, ENSG00000288258, BRCC3, MTCP1, ENSG00000235991, VBP1, RAB39B, SPRY3, TMLHE, VAMP7, ENSG00000270570, ENSG00000271309, ENSG00000271365, ENSG00000291032
